Organism: Homo sapiens
Source: ChEA3 tissue library, upper GI
Content: genes co-expressed with the factor in samples of this tissue

Co-expressed genes (300):
CCDC185, IGHV7-40, SNX18P27, KRTAP20-4, RP11-373A6.1, AP000705.6, OR2H5P, RP11-25D10.2, RP11-163O19.1, CH17-38B12.4, KRTAP6-3, KRTAP19-4, WI2-2118C23.2, CASP1P1, CSTP1, RP11-1166P10.7, IGHVIII-38-1, CDRT15P10, AC034198.7, FGF3, RP11-666A20.3, CABYRP1, ISCA1P4, KRTAP20-2, RP4-735N21.1,
AC023347.2, TEX44, RP11-359P18.7, IGHVII-31-1, CTB-14A14.1, AC087651.1, IGHV4OR15-8, OR2L3, DADB-110M10.7, XXBAC-BPG32J3.19, RPL26P20, C2orf69P1, RP11-434C1.5, OR2B7P, VN1R13P, KRTAP19-3, RP1-52J10.9, RP11-167P23.4, RP11-136I13.2, GSTM5P1, RP11-56P9.10, RP11-678B3.1, IGHV3-36, TRAJ26, BP-2171C21.4,
RP11-277E18.2, RP11-652G5.2, OR4C49P, TRAV15, RP13-619I2.2, FAM170B, OTOS, RP11-93O14.1, MTND3P10, RP11-3J11.1, RP11-328P23.2, CBX3P6, KB-1572G7.5, IGLVIVOR22-1, SPATA19, VN1R37P, RP3-344J20.1, MTATP6P16, SRSF1P1, AL591704.7, SLC25A51P1, CNN3P1, PPP6R2P1, RP11-109M19.4, RARRES2P6,
VN1R51P, RP1-20N2.7, CH17-60O17.4, RP11-182J1.11, RP11-203F10.1, RP11-719K4.7, NKAIN1P1, TRMT112P1, OR7E136P, LOC401913, GUSBP10, RP4-738P15.4, RP11-754I20.1, CTD-3244O18.5, KRTAP22-1, OR2T10, RP11-424E7.5, RP11-467N20.11, RP3-406C18.2, FAM47B, OR4R3P, MRPS33P4, AC104772.1, RFPL4AP1, AL133247.3,
TOMM22P2, GCNT1P2, RP13-77O11.11, OR8K3, RP4-673D20.4, RP11-399L7.3, BANF1P5, SLC31A1P1, CYP11B2, RP13-379L11.3, RP11-12L8.2, CTB-118P15.3, TRBJ2-7, RP11-288C17.3, KRTAP19-7, RP11-740D6.3, RP11-366M4.12, RP11-561N12.5, IGHVIII-82, BMP15, HEPN1, AC093084.1, SIX6, CH17-248H7.2, REG1CP,
GFRA4, RP11-363I22.3, RARRES2P9, UBTFL2, AC002075.3, HMGB3P13, AC004911.2, TRDV1, OR6J1, OR3D1P, RP11-140C18.2, TRBV26, FABP9, CST4, RP11-1292F20.1, RP11-758M4.3, OR5M2P, PRAMEF7, RP11-744J10.2, RP11-492C2.1, OR5BL1P, RP11-432M8.13, IGLC4, CEACAMP2, MTCO1P29,
XXBAC-BPGBPG34I8.1, AC005077.5, C20orf173, HIF1AP1, RP11-568A7.1, UGT1A12P, OPN1MW3, LL0XNC01-138C3.2, SCGB1C1, OR9I1, RP11-221H10.1, CYP4F34P, TRBV6-2, RP11-136B18.1, RP11-341A11.3, TRAJ16, TRBV6-4, TRAV2, RP4-771M4.2, CTB-161M19.1, MTND4LP31, IGHV3-33-2, IGLV3-32, KRTAP29-1, OR2AM1P,
RP11-536C10.5, RP4-725K1.1, RP11-42L13.2, SSX11P, RP11-366M4.8, CTD-2269E23.3, TRAJ57, RP11-864G5.8, AC063979.1, OR13F1, AC005777.3, AC010154.2, AC138647.1, CH17-128G5.1, CXorf51B, EEF1A1P40, FAM218BP, FGFR3P1, FTH1P6, IGKV3D-34, KRTAP2-2, KRTAP2-5P, LL22NC03-48A11.14, RP1-203C2.2, RP11-17M15.4,
RP11-552J9.11, RP11-688D15.2, RP4-710L4.2, RPL17P46, SIGLEC28P, UBQLN4P2, RP11-72M10.7, RP11-781P14.3, KRTAP8-2P, AC016908.1, TRBJ1-1, IL25, RP11-672A2.7, RP11-498M14.2, RP11-589F4.2, PRM1, VN2R9P, RP11-790I12.6, TEX13A, GU182343.7, HPRT1P3, RP4-630C24.1, AC018696.4, CH17-333M13.2, GLUD1P5,
RP1-281E18.1, RP11-564C4.4, SEPTIN14P21, TRGVA, UBL5P1, WI2-2334D6.1, RP11-111F5.1, RP11-476J6.1, WBP1LP11, RP11-843B15.1, OR10J2P, ISCA1P3, COPS8P3, OR4E2, TRAV8-7, CTD-3074O7.7, RP11-21I4.3, SCP2D1, HIGD1AP15, MTND4LP22, DEFB123, RP11-368M16.10, RP11-633G11.1, CDK2AP2P3, CDY3P,
DPH3P2, KRTAP19-2, OFD1P11Y, RP11-363G10.3, RP11-419C5.3, IGLV3-24, RP11-366M4.19, RP11-467L19.6, CTAG1B, AC007557.5, RP11-432L12.1, RP11-19P22.7, CEACAMP4, CTD-2576D5.2, RP11-14J7.7, CYCSP26, RP11-271K11.6, MRPS17P5, RP4-673D20.5, CTB-95B16.1, RP11-629O19.1, RP11-745H7.1, PRELID3BP4, OR51C4P, RP11-517A5.6,
RP11-6B19.3, XXYAC-YR12DB5.1, TRBV6-8, RP11-428G5.6, NAMPTP3, UBE2WP1, RP11-215C7.3, DBX1, MTCO3P16, CLUHP2, RPSAP35, RP11-215I16.1, AB019438.66, ABC8-43014700C16.1, ABC9-43961700F1.1, ABHD17AP7, ABHD17AP8, AC002486.3, AC004386.3, AC005042.1, AC005609.2, AC006328.1, AC006335.10, AC006335.6, AC006366.3

Transcription factor: MSGN1 (mesogenin 1)
